Set: RPL26L1
Species: Homo sapiens
Database: Enrichr library huMAP
Set type: proteins that physically interact with the named protein or belong to its complex
Resource: http://proteincomplexes.org/

Genes (32):
- DDX21 (DExD-box helicase 21)
- DDX27 (DEAD-box helicase 27)
- DHX30 (DExH-box helicase 30)
- DKC1 (dyskerin pseudouridine synthase 1)
- EBNA1BP2 (EBNA1 binding protein 2)
- FAU (FAU ubiquitin like and ribosomal protein S30 fusion)
- GNL3 (G protein nucleolar 3)
- GZF1 (GDNF inducible zinc finger protein 1)
- LYAR (Ly1 antibody reactive)
- MRPS22 (mitochondrial ribosomal protein S22)
- MYBBP1A (MYB binding protein 1a)
- NOLC1 (nucleolar and coiled-body phosphoprotein 1)
- NOP16 (NOP16 nucleolar protein)
- NOP53 (NOP53 ribosome biogenesis factor)
- RBM28 (RNA binding motif protein 28)
- RPF2 (ribosome production factor 2 homolog)
- RPL13 (ribosomal protein L13)
- RPL14 (ribosomal protein L14)
- RPL21 (ribosomal protein L21)
- RPL27A (ribosomal protein L27a)
- RPL3 (ribosomal protein L3)
- RPL30 (ribosomal protein L30)
- RPL36AL (ribosomal protein L36a like)
- RPL37 (ribosomal protein L37)
- RPL39 (ribosomal protein L39)
- RPLP2 (ribosomal protein lateral stalk subunit P2)
- RPS3A (ribosomal protein S3A)
- RPS8 (ribosomal protein S8)
- RPS9 (ribosomal protein S9)
- RRS1 (regulator of ribosome synthesis 1)
- TENT4B (terminal nucleotidyltransferase 4B)
- ZNF771 (zinc finger protein 771)
